GO term: positive regulation of alpha-beta T cell activation
Species: Sus scrofa
Database: Gene Ontology annotations
Description: Any process that activates or increases the frequency, rate or extent of alpha-beta T cell activation.
Identifier: GO:0046635
Synonyms: positive regulation of alpha-beta T lymphocyte activation; positive regulation of alpha-beta T-cell activation; positive regulation of alpha-beta T-lymphocyte activation; up regulation of alpha-beta T cell activation; up-regulation of alpha-beta T cell activation; upregulation of alpha-beta T cell activation
Parent terms: is a regulation of alpha-beta T cell activation; is a positive regulation of T cell activation
Regulates: positively regulates alpha-beta T cell activation
Child terms with annotated genes: positive regulation of alpha-beta T cell differentiation (19); positive regulation of alpha-beta T cell proliferation (8); positive regulation of NK T cell activation (6); positive regulation of CD4-positive, alpha-beta T cell activation (14); positive regulation of CD8-positive, alpha-beta T cell activation (3)
Aspect: biological process
Evidence codes: IEA electronic annotation

Genes annotated directly (1):
- IL23A (interleukin 23 subunit alpha): involved in, IEA

Further genes annotated to more specific terms (27):
ANXA1, AP3B1, BRD2, CBFB, CCR2, CD81, EP300, GLI3, HSPH1, IHH, IL12A, IL12B, IL18, KLHL25, MALT1, NFKBIZ, NKAP, PRKCQ, PTPN22, RARA, RASAL3, RHOA, RUNX3, SHH, XCL1,
ZBTB16, ZBTB7B
